Organism: Homo sapiens
Source: Harmonizome dataset GO Molecular Function Annotations 2023
Set type: molecular function
Association: gene-molecular function associations from curated gene annotations
Measurement: association by literature curation

Genes (7):
- ADH1B (alcohol dehydrogenase 1B (class I), beta polypeptide)
- ADH4 (alcohol dehydrogenase 4 (class II), pi polypeptide)
- ADH7 (alcohol dehydrogenase 7 (class IV), mu or sigma polypeptide)
- ADH1C (alcohol dehydrogenase 1C (class I), gamma polypeptide)
- ADH5 (alcohol dehydrogenase 5 (class III), chi polypeptide)
- ADH1A (alcohol dehydrogenase 1A (class I), alpha polypeptide)
- ADH6 (alcohol dehydrogenase 6 (class V))

Gene set: alcohol dehydrogenase activity, zinc-dependent
Catalysis of the reaction: an alcohol + NAD+ = an aldehyde or ketone + NADH + H+, requiring the presence of zinc. (Gene Ontology, GO_0004024)
Link: http://amigo.geneontology.org/amigo/term/GO:0004024
